Organism: Homo sapiens
Source: LncTarD

Positively regulated targets (1):
- HOTTIP (HOXA distal transcript antisense RNA): Gastric cancer, histone modification, cell proliferation(+); PMID 27144338

Regulator (lncRNA or gene): HOXA13 (homeobox A13)
